MDA MB435 (part 2 of 2)
Homo sapiens, Harmonizome dataset BioGPS Cell Line Gene Expression Profiles

Was originally considered to be a breast cancer cell line but has since been identified as a melanoma cell line. (Experimental Factor Ontology, EFO_0001213)

Set type: cell line
Association: gene-cell line associations by differential expression of gene across cell lines
Measurement: gene expression by microarray

High expression, continued:
UQCRH, SCUBE2, CSGALNACT1, HHLA2, PCK1, TMUB2, TSGA10, SBNO2, TELO2, PIK3CB, TRPC3, PLN, DEFA5, FEV, SEZ6L2, GPR171, GTF3C2, NOX4, HK3, ATG4B, EGR4, REPIN1, NR1H4, TBX6, DNAJC4,
LONP1, CTSA, UNC45A, GLRA3, IGHM, SSTR5, PEMT, NUBP1, ANKS1A, TNPO2, UBE2G1, ADD1, SNRPD2, SNRNP25, RABEPK, MRPL4, ZNF442, HMGCS2, GRAP, SCAND1, SDHAF1, UPB1, GRM7, MBTD1, CCL27,
CCR10, ITPA, IPPK, POPDC2, RAP1GAP2, NCAM2, TMEM258, TDRD7, CTNNA2, SF3B5, PTCRA, XYLT2, PLOD1, S100B, MAP3K13, SLC7A10, SPAG11B, CDC45, CXCL11, CYP4F8, ZNF214, LGALS14, SPATA2, DYNLRB1, HIKESHI,
ARL2, ZBP1, MYEF2, TOP3A, RPS6KA1, ZNF440, CPEB3, DCX, FZD7, ZNF750, TMPRSS11E, TIMP2, JMJD6, HRG, INCENP, CCDC40, TBXA2R, SPTLC3, GRWD1, AKAP3, FAM135A, GNLY, NAA38, DHX34, LRRC75B,
MNDA, HOXB3, SKIL, SLC30A4, SMYD5, PARP16, NUP93, HGS, RLN1, ADGRB3, KLHL21, GSTZ1, ST8SIA3, MRPL40, DDX49, DCHS2, REPS1, VENTX, IGF2-AS, TADA3, UBASH3A, FGL2, ANKH, SLC16A5, CACNA1C,
DPM3, OR7E24, HECTD3, TRPM3, DIMT1, VIP, MYH3, CDCA3, SFTPC, MGAT5, UGT2A3, LOC100507630, PBK, CSN2, LMNA, PSORS1C2, CNGB1, COL4A4, MYO19, XPNPEP1, UNC119, KLRC3, FUT9, PCDH11Y, KMO,
FAH, ADAM3A, DMRT1, COLEC11, CDK5RAP1, IFNA1, PIGF, RAD51B, ZNF749, ACKR5, CHAF1B, COL11A2, PCDH1, MBL2, DHDDS, CORIN, EXTL1, DPH2, CACNB2, PIWIL1, IFNA5, DTX2, OGN, HIF1AN, HAND2-AS1,
CR1, FGF4, MAPT, RHO, HTR2A, CALCR, ZNF646, UNC93A, SH3BP4, SP4, PMCHL1, PPOX, PTAFR, LOC441204, ADRB1, COX6A1, KRTAP1-3, ONECUT1, CLCN5, DNAH9, MTHFR, MPV17, KLHDC4, CLCNKB, ANKRD34C,
AKAP5, GRM1, PREB, DUOX1, APOC3, SDHC, CLCA2, TEK, COQ3, CYSLTR2, MIPEP, LEPROTL1, FCN2, IRAK3, TTLL12, SMPD1, EYA3, TRIM9, IGSF1, FGR, DAPK2, CYP2J2, S100A1, PMEL, DDX43,
MATK, NUDT18, IGLV4-60, AMBN, CADPS2, GTF2A1, USF2, RANBP10, NDUFAF5, LIMS3, SEMA3D, SLC38A10, ZNF589, IGLV3-19, SLC4A10, PACRG, GPR153, LRPAP1, IFT46, A4GNT, INS, MAGEA1, TBL3, SIRT4, NPY2R,
ST8SIA4, NRF1, LOC644450, CRYGD, ANGPT2, PPY2P, CCL25, IL22RA1, UBE2NL, ZNF473, NR5A2, SRM, CLEC2D, PRMT8, NR4A1, CDK5R1, ADAM20, DDB1, VGF, KCNF1, VAMP5, RNF144A, VTCN1, LINC02249, AZGP1,
CATR1, SIK2, FGL1, STAR, PPBPP2, CHST10, IL12RB2, ACTR1A, GIMAP5, AIRE, DLEC1, CLCN1, ZNF613, KNL1, SOX30, SNX10, FKBP1A, SPP1, SLC19A2, GDAP1L1, ARG1, SPATA7, ARSA, MAB21L2, SLC19A3,
NIT1, TP73, CFAP69, BCL2L10, SH3GLB2, PATJ, ADO, PRDM9, SLC25A17, SLCO1C1, RPGR, ACTN2, MGC12488, PML, EMSY, GPR137B, H4C3, SLC44A1, RASSF9, UGT2B4, STXBP5L, ADGRE5, GABRQ, ATP5PO, MUC6,
KIF24, H2BC11, FMO1, SMR3B, BTN2A3P, NT5C, LILRA1, OR2B6, IFRD2, TMEM214, TMEM144, IGLV6-57, IGSF3, CSH2, SCG3, IGLJ3, CYP2B7P, BSCL2, CD52, SLC4A8, HMCES, VNN1, ELOA, NTRK2, ZNF287,
TRAT1, PROCR, XYLB, CD300A, CNGB3, PRKACG, VENTXP1, NR0B2, PEX19, CYP11A1, SLCO5A1, EPYC, PKNOX1, AKR1D1, POU2F3, TNP2, RGR, C11ORF48, OR2H2, B3GALT2, GFAP, PKD2L2, NUDT7, SERPIND1, GAS1,
SLC25A4, SPIB, STAMBPL1, CYREN, DOT1L, KIF25-AS1, TNNT2, GNPDA1, FPR3, GNRH1, B3GNT1, SNCA, MYOZ2, NEUROG3, CCDC28B, PLCD1, SLC66A1, TIGD6, ADAM2, SLC6A20, XCL1, DNAJB1, WDR74, MED31, ZNF394,
CDHR2, ARVCF, SLC6A1, TBKBP1, JPH2, PSD, GATD3, ZZEF1, TUSC2, MITF, GCM2, NPPA, CSK, IL18BP, PAX7, MEPCE, SCNN1G, EFNA2, SGTA, NDOR1, PDE4A, PPAN, RUBCNL, SLC28A3, ZNF471,
KLRF1, ERICH1, RNF111, SLC30A10, RNF122, KCNQ4, MED15, MDM4, STEAP4, SLC25A15, RSL24D1, BOP1, LINC00260, TAF7L, CSNK2B, POLR1D, CD36, MPC1, ABHD14A, LRRC1, MAP3K10, TRMT61B, HEY2, PSPN, CDH5,
HTR7P1, TAF13, UTY, ATP13A2, KCNN3, APOL2, IL16, RAPGEF4, RCN3, SLC25A30, TSEN34, RAG2, ICOS, ZNF688, TCF21, LRRC2, ERG, UPK3A, CMA1, CYP26A1, WDR45, GRIN2C, OLIG2, PCP4, HYAL4,
AFDN, MYCN, TTTY2, DCSTAMP, TFEB, LRRTM4, CCDC85C, RGL2, MRPL48, EMX1, SLC25A31, PAOX, ST8SIA2, ADAMTS20, PPP6R2, PRAMEF12, CTAGE11P, COX5A, PPP2R2D, ASCL1, MSR1, C11orf71, TMEM147, RANBP3, LIG1,
SIX5, PP14571, TM4SF20, FRMPD4, NCR1, NLRP3, SMUG1, EMG1, GPR37, SPAM1, MYDGF, SPON1, MGP, APOD, GNG7, LPAR6, MIA, MLANA, KCND1, TSPAN7, RND2, CRYGA, ISCA1, ADGRL4, TNFRSF10C,
TFR2, SLC66A2, FBXW10B, AMELY, PPP1R16B, ST8SIA1, ASTN1, PRG4, SMCP, HMHB1, CASQ1, GPRASP1, ARFRP1, EPN3, ESR1, SETD4, NEUROD6, NYX, ADGRB1, PARD6B, MAB21L4, TRAPPC4, NOS2, GRM5, TRBV10-2,
TIMM13, HARS1, MAGEA8, SLC15A1, GARNL3, GALR1, SLC34A2, IRF2, SLITRK2, ICAM4, MYH7B, H2AC17, ZBTB16, ZNF507, TRPC7, CH25H, PFAS, TM9SF4, MYT1L, PRRG3, VAC14, ASPN, CYP11B2, AP5S1, EMX2,
HAX1, AGTR2, UBFD1, PCDHA9, PLEKHS1, ANGEL1, BMP8A, BAIAP2L2, BAAT, POU1F1, IL3, MAGEF1, SEMA3E, KCNAB1, SLC25A12, REM1, LRTM1, HMBS, RNASE6, SIGMAR1, GAB1, TRIM14, NGFR, TRAC, TULP3,
AVP, HOXD12, ZC3H7B, APMAP, MCF2, CNTN2, CNGA3, HPX, CPA1, MMP10, NSUN7, ARL15, H2AC8, LIN7A, NDUFB1, PTPA, OPRL1, RAB5IF, LGALS3, CDH9, GPRC5D, VPS37B, POLDIP2, GNA14, CCDC71,
TLR7, GALT, IGSF9B, SLC6A11, HNF4G, ADAM18, MYO1E, RGS13, SLC26A1, LRRTM2, UTP14A, PON1, GORASP1, UROD, ESPN, CDCA4, MPI, XRCC4, PAGR1, LAX1, IGLL1, PPARGC1A, ERG28, BARX1, TAS2R14,
TRABD, TAF6, MRPL46, ERCC1, VPREB1, N4BP2L2-IT2, HLA-DQB2, KIF13A, RNPS1, DLG4, ITM2C, ALDH8A1, EOLA1, PGK1, FCGR1A, NACA2, ACO1, KCNK7, ACTL6B, SATB2, ATP6V1E1, JADE2, TKTL1, C11orf16, PPP5C,
NUP188, FIRRM, NDUFAB1, NCR3, B4GALT3, KANK1, TRMT44, MNMIP1, TAFAZZIN, HBP1

Low expression (1222):
SREK1 ROCK1 RBM25 BMS1 ZNF146 KRAS EPRS1 KPNA3 AKAP11 USO1 CDC27 VPS35 PRDX1 TOP2B IBTK CDC73 TASOR2 NRDC DNTTIP2 UBE2V2 AKAP10 FNBP4 GGNBP2 DDX46 LSM14A
CSDE1 SMARCA5 RANBP2 CNOT2 SRP72 OTUD4 SNAPC5 TRIT1 KPNB1 ICE1 DPP8 ZNHIT6 KTN1 ZMYM4 SCFD1 PIK3C2A DDX5 USP15 LUC7L3 YME1L1 ACTR2 USP24 NOL8 WAPL MED13
UBXN4 RNF6 SMARCE1 NPEPPS DDX21 USP16 NUCKS1 ARFGEF1 USP47 LIN7C CCDC47 AGGF1 OSBPL8 MARCHF7 GOLGA5 BCLAF1 NAA15 SHOC2 NEMF PNN CD2AP SLTM ATF2 RFC1 USP34
PCM1 ZFR DNAJC7 UBR5 POLR2B ERBIN NUCB2 QRSL1 U2SURP PKN2 PRPF40A PDS5A WDR48 RPAP3 ECEL1 TOP2A AVPR1B DENR PSMD1 XPO1 THUMPD1 TASOR RPS6KB1 TLK2 ALAS2
IGLV2-23 EIF3A TANK SELP ZNF638 HNRNPA2B1 GTF2H1 LRRC40 YTHDC1 MAP3K7 TPR SSB ANKRD17 SEC62 PPP1R12A CYP2A6 USP25 TFRC REV1 PFKFB1 PUM2 CHD1 TAB2 R3HDM1 HNRNPH3
IDE KRR1 SHLD2 SNX13 CPNE6 TNPO1 SUPT16H KIF20B DDX3X ASCC3 RSRC2 EFL1 SLC30A9 SLK UBR2 METAP2 NOS1 STK38 TMEM242 RBM26 PDS5B CWC25 FXR1 DNM1L ZC3H11A
RBPJ DCP2 HNRNPA1 RAD50 FNDC3A EIF3J ANP32E YPEL1 GOLGA4 MTDH EIF5B ZNF143 PRKCI PSME4 RAB5A HS2ST1 ARID4B PHF20 PSG2 PAPOLA CABP5 ILF2 MYCBP2 MED23 OBI1
PRRC2C RECQL FRYL NME7 SUCO APBA1 ODR4 VOPP1 ZC3H14 SPAG9 ABRAXAS2 EIF2S1 SACM1L SMC3 VPS26A NUP58 PTP4A2 MATR3 SEC63 PTPN11 SUZ12 SCCPDH RPL14 CAND1 PGBD5
CEP350 USP7 TBX21 IL1RAPL2 CR2 CNOT1 RAB3GAP1 NAE1 UPF3B KIF14 RFPL2 SYNCRIP AIMP1 TTC3 ITFG1 KAT6B MACF1 PIGN REC8 CD3G ZDHHC17 DIAPH3 CLINT1 RIDA EIF2AK2
BLTP1 MTREX SETX MPHOSPH10 TMEM123 UNC119B ZC2HC1A CCDC59 NCOR1 ZDHHC13 QTMAN TRIM33 CUZD1 GALNT1 ASIC3 RLF MNAT1 GNL2 RAPGEF2 PMS1 WASHC4 CCL22 POLR3B BTAF1 PJA2
CSTF3 MAPK6 ICE2 LARP4 COPS2 USP9X DHX15 TAF2 CDH3 RAMP3 YBX2 KLK10 PPP2CA RNF186 TM9SF3 EHBP1 PLVAP PPP2R5E SMC2 SPPL2B SDAD1 WTAP NUP107 BPTF EIF4G3
RAP1B EIF5 TOX4 TUT7 CREB1 MBNL1 ZBTB7B MRPS10 KIAA0232 ZNF195 EIF4G2 GRM2 USP1 LSM12 IPO7 DNAJC10 INTS7 CBX1 MAPKAPK5 SETD2 MKRN2 MYOZ1 ACSBG2 CUL2 PPIG
REV3L TRAPPC8 UBE3A GJA9 SPAST RC3H2 CKAP2 SLF2 CUL5 TARS1 GPR12 CHD9 AGPAT5 RCVRN NDUFAF1 NEU2 SENP2 BACH1 MEGF6 TIA1 MAP4K5 PRP4K SH3TC1 KIF18A TBK1
SLC38A1 PPP1R14D SPOCK2 DDHD2 PLA2G3 IPO9 UTP14C RBBP6 ZFC3H1 CTSE NPAP1 AVL9 EXOC1 STRN3 ATP13A3 PLA2G2D ODC1 ACBD3 CAMSAP2 TRIP12 SLC26A10P BAZ1A SP3 PNMA1 USP14
CTR9 PGM3 SKIC3 GPRIN2 YTHDC2 CHST4 RNF103 CCNP PIKFYVE PAN2 KMT5B KLF8 CHP2 CCSER2 BRCC3 CAPN7 ITIH1 CCR7 ZFYVE9 CAPZA1 GOLGB1 ZMAT4 ALOX15 GADD45A MEF2A
ENTPD4 SLC38A2 ZNF536 AAGAB B4GALNT1 ZNF292 UBE2J1 COIL SLC7A7 PRPF38B MC3R CKAP5 SCAF11 MED1 BIRC2 RO60 KIF5B BBX PTPN7 HIF1A OGA HNRNPA3 CEBPZ SF3B1 ADAP1
CTSW KIDINS220 AGL NIPBL NFYB CD19 AQP8 ARR3 TAX1BP1 SLC7A11 PHKB SRSF11 STIL ZNF267 GJB4 PCNX4 EPHX3 VPS13C RAD23B PUM1 PSMC5 NVL CD38 PCDHGA9 C2CD2
BZW1 CEP57 TSNAXIP1 UPF2 GRM6 CASK PRSS8 EXOC5 CCT6A RASA1 ATRX SNAPC1 IDO1 PLA1A NOTCH3 HSPH1 PHIP FKBP3 HSP90B1 GGPS1 PRKX OASL KCNH4 HTR1A YIF1B
NOTCH2NLA GPT LRBA CDK13 CEP170 DHX29 RB1CC1 AQP9 SMC5 SOS2 SMC4 IK THOC2 HNRNPU RAB3GAP2 CBX3 CSF1R EML4 YTHDF3 SPCS3 GCC2 AQR UPF3A PCF11 CDC40
HSPA13 SV2B LYPD3 NSF NR1H3 NXF2 VCPKMT TOM1L2 POU2F1 FCN3 TRA2A ECPAS KRIT1 CCDC177 OR52A1 KIF2A HESX1 MRTFB UBE2K SENP6 RAD17 NAA50 STAG1 PRDM11 TRIP4
ZNF3 LILRA6 C2CD5 SH2D3C HSP90AA1 NUP133 PDCD6IP SEPTIN2 SCRIB ELSPBP1 SH3GLB1 OGT TACR3 AMBP MMP17 ZCWPW1 RAB4A MAN1A2 IGKV3-20 RIOK3 NKTR ITSN2 RESF1 H2AZ2 DMXL2
MON2 SMAD5-AS1 EFR3B ATR ARID3A TOP1 PAMR1 MYO15B GDAP1 STXBP3 DDX50 PIGR LRIG2 CHMP4A NAA16 OVGP1 ADAMTS2 TNFRSF4 ASNSD1 DNAJC16 ZNF468 TARDBP CNBP ECHDC3 LRP2
PRRX2 CYP27B1 ECHDC1 SNX6 SCP2 CELF1 SETD5 RSL1D1 PROZ ALCAM DDX1 HOXA11 ZNF12 AARS1 CPD NEK11 TMEM267 ARHGAP5 PDIA3 ARHGAP24 CANX WAC DST SLC12A6 IQSEC3
KPNA4 RBBP8 TM2D3 PNOC OLA1 LTA4H TREM1 ADAM9 GJB5 RAB21 KATNBL1 STK38L COPB2 LTN1 CEBPG RDH11 GNPAT LOXL3 TNFRSF10D ROCK2 SEPTIN7 SRGAP3 PREPL SEMA6D CCT6B
HTR1F ZBTB38 N4BP1 FZD9 FGF17 RHPN1-AS1 BCAS2 RHOT1 KDM3B PPP3CA GABPB1 BCL10 PALS2 RAD51C RALYL SKAP1 CD27 LIMA1 CCIN SIRT1 UEVLD NCOA1 ADAM11 CCDC91 ZCCHC8
ASPM ADAM30 CALCB PTK7 GPR157 PANK3 EPS8L3 FCHO1 S100PBP APOC1 TLR8 IQGAP1 ZNF148 KCNIP1 WWC3 OBP2A USP12 SON TREM2 COPB1 ESF1 PMFBP1 CLASP2 NEK9 INTS13
OSBPL9 HHLA1 CRYZL1 ZNF250 SEH1L KLK14 NAB1 PCDHA5 AHCTF1 SLC5A3 C1orf159 ZBTB11 KBTBD2 LARP7 SSTR3 CD46 PRKAR2A SLC7A9 NUP153 CD180 KIF11 OR3A3 TFCP2L1 PLXNA3 RPS19
PRY UBE2W SPECC1L SRBD1 SLC9A3 AP5M1 MFAP3 SLC35A3 NBPF10 MC2R NPY6RP PYROXD1 SRPK1 USP8 CUL4A GREB1L SPTBN5 PIAS1 PHF3 ST13 TMEM50A ACACA TSNAX NOL11 TMEM74B
MTIF2 LRRFIP2 FOXO3 FBP1 TBXT UNC5B GAL3ST1 APOBR GYPB RAI14 CCDC170 HNRNPK DOK3 XPNPEP3 TESC KCTD9 XPOT FRAS1 RMI1 METAP1 WFDC2 TNR CES1 RIC8B IL17RB
BICDL1 FAM13B OXSR1 TRIP11 KCNA2 XCR1 KRCC1 ALOX12P2 TOMM20 MIR9-1HG TDG PSMA3 SET LIMS1 AIDA FSHR FAM107A INTS12 BLM ANKMY2 PGP API5 KIF26B GAPVD1 DENND2D
ZNF271P DDX52 ZNF34 LYZL6 SLC9A5 TSSK1B TBX19 GFRA3 STYXL1 DMWD THOC1 CLPS FAM20B FBXO11 SACS PSMD12 CREBZF MFAP1 SLC6A13 LRCH1 VTI1B SMCHD1 SELENOF REST GCLM
PSMA1 CD79A AKTIP ADK SLC16A2 CLTC BOK HSPA5 PHACTR2 UFL1 PRELID3A DNAJC13 THSD4 DGCR5 PUS7L CBR4 MYOC VN1R1 ZNF318 ACSL4 ADA2 YBX3 LYL1 CENPT ZNF217
C11orf58 LOC100507424 GRIN2D ZBED5 PRMT3 HHIPL2 RNGTT CAPRIN2 SLC6A3 SEL1L LRRFIP1 ARHGEF12 EPM2AIP1 P4HA1 CMPK1 SNW1 KLHL11 CEACAM4 RHBG CHAT LDAH CELA3A CD80 FMOD RETN
TRIM37 ZNF451 SASH3 PITPNB EZH2 NBN DDX42 DNAJC2 DDX10 SPDL1 KDM8 NEMP1 GPR35 PTGDS VPS54 ELMO1 CRHR2 SMURF2 RTF1 MAP3K4 PPP3CB CLIP1 DUSP8 ITGA10 FMR1
TAAR5 ALOX5AP ARHGAP12 SLAMF1 RIT1 ATP2B1 ZNF8 MRFAP1L1 GTF2B ZDHHC8BP GNB3 CD300C PNISR SSX2IP ZNF239 C19orf73 KHK ACAP2 CSNK1A1 GUCY1A1 MYO5C NUDT9 LBH SMAD3 NFE2L2
CHRNA3 EMC2 LCT FNBP1L SEC24B ADAP2 KRT9 SPOP CRY1 SOCS7 SCN1B MBNL2 SLN VPS45 SEMA7A TACR2 FCER1G UBB EPB41L4A GADD45B PURA SAV1 YWHAZ INHBC RASL11B
CHST8 TP53BP1 MOB1A KLHL20 SAR1A TBC1D31 HSPA9 TJP1 TDP2 FOXJ3 MAP4K4 SRSF5 CHRNB1 PENK CLEC4E AMZ2 SERINC1 AGRP ZNF266 MT4 ZCCHC10 MKLN1 NDNF LRIF1 DHX40
C5orf15 SLC35D1 CA5B KIRREL1 SLC7A2 CRLF3 PHF11 ZMPSTE24 TCERG1 YBX1 PPP4R1 ISL1 PSMC2 TULP4 ERGIC2 KAT6A ASF1A RABGAP1 ADD2 NR1D2 ARMC1 GCGR FBXO34 DCAF6 DENND1A
NKX3-2 BIK ISLR TENT5C KIR2DL3 MTF2 SRSF10 NCOA4 MARK3 HRH2 WDFY3 OLAH TGFBR1 ABCE1 NACA KLHL3 ATP2A1 FOLR3 PTRH2 TH EEF1AKMT2 MFNG RRAGB OPN1SW TPP2
CLC FGGY ANKLE2 MED6 RBM39 CALCOCO2 NACA4P ASGR1 SERBP1 IHH PGAP4 MEIS3P1 KCNA1 LRRC42 GLI3 ATMIN ADAT1 ELL SERPINA5 PTPRCAP CETN1 TRHR TG MLH3 ZHX2
PSMC6 LINC00652 NCF2 IFNAR1 EDAR CHIA AEBP1 CENPF PPP1CB GMEB1 CERS6 FABP5 ANKRD46 ACTR8 ARPC3 PADI3 RPRD1A BRAF MRNIP UNC5C DLG1 PSMC1 AZI2 SEPTIN11 TMED5
H4C4 AKAP9 MYH9 NME5 LMO1 KCNJ4 SLC25A24 H3C10 REEP5 SH3BGR SEC23A TRIAP1 EIF2AK3 BET1L GRIP2 P2RY6 DYNC1I2 TCP11 TNFSF14 CD40LG HELZ NTF3 MTMR11 ADAM10 B3GNT4
STX1A CDC5L NF1 TWF1 CDK6 IFI6 HERC1 RRM1 MKS1 APPL1 P2RY2 CTLA4 MYH7 TCL1A GPBP1L1 NSUN3 DCUN1D4 ARL4A SMC6 HNRNPH1 AGTPBP1 LARS1 BCL11A MORF4L1 XRCC5
YES1 DNAJA4 CLDN16 MAFK ZNF248 HOPX SRP14 CACNG1 SAA4 ELOVL6 LRRC32 RIOX2 SECISBP2L LUZP4 ID1 SLC24A2 KIF1B ZBTB25 DMPK KIF3B B9D2 GPATCH1 CEP192 LGALS8 RBP4
GPR32 EXOSC9 KLRG1 UFM1 AGPS AKT2 H2AC13 ALPP ADH6 CCDC6 MAST4 STAG2 PRAMEF10 ZNF671 MAN2A1 RPF1 CLXN DRICH1 MOB4 ATF1 PTPRK FAM13A CHST5 CDK20 KHDRBS1
NRAS SIGLEC15 GNAI1 FCHSD2 FKBP5 PLEKHA6 FAM171A1 EPPK1 NDC80 MPHOSPH8 PHYHIP FTL MTNR1B ZNF14 H3C6 TCP10L BRIX1 NHLRC2 GIGYF2 LOC100131532 MSH2 LGALS4 NAP1L1 TNFRSF11A SCD5
RPH3AL CAMKV ZSCAN9 KCNC3 KCNMB3 CNR2 USP46 TGS1 SEMA6C WWC1 TMEM131 DYSF TMPRSS5 RPL23A GLTP GABRP SHB ASMTL-AS1 HAPLN2 HSDL2 NAA80 CHRM3 ENO2 PSMA4 APOL6
JMJD1C CAMP HIPK1 CAPRIN1 FAT1 PDZD8 GCNT3 UBOX5 C6 SEC14L5 CSF1 NTN3 LMAN1 SYTL2 CAPG INPP5B RWDD2A CCT5 SEC61G WDR25 MED9 GKN1 GALNT6 KLK8 C1orf21
FOXN1 WDR19 TCAF1 ZNF430 GUCY2C TADA2A STX17 SPAG16 SPATS2 PTBP3 ARHGAP29 MAP4K3 GZMH NHERF4 TTC13 XDH ZMYND11 OLFML2B FUT8 NMUR1 NUCLEOLIN OLFML3
